Non-infiltrating lobular carcinoma
Homo sapiens, DisGeNET, all sources

UMLS: C0334381
Class: Neoplastic Process

Score below 0.1, mostly text-mined (14):
ANXA6 BRCA1 CDH1 CLDN4 CLDN7 DDX5 HBG1 HBG2 MMP9 PIK3CA TFAP2B KHDRBS1 POLD3 GATAD2B
